Organism: Canis lupus familiaris
Source: Gene Ontology annotations
Aspect: biological process
Evidence codes: IEA electronic annotation

Genes annotated directly (2):
- ALOX15 (arachidonate 15-lipoxygenase): involved in, IEA
- SAMSN1 (SAM domain, SH3 domain and nuclear localization signals 1): involved in, IEA

Further genes annotated to more specific terms (28):
A0A8I3S1U9, AHR, ASCL2, C4BPB, CD69, FOXJ1, FOXP3, HAVCR2, IL2, IL27RA, IL4I1, JAK3, KLRD1, LAG3, LOC100855476, LOC102156626, LOC490269, LOXL3, PARP3, PTPRC, RC3H1, RC3H2, SLAMF1, SMAD7, STAT5A,
SUSD4, TBX21, USP5

GO term: negative regulation of adaptive immune response
Any process that stops, prevents, or reduces the frequency, rate, or extent of an adaptive immune response.
Identifier: GO:0002820
Synonyms: down regulation of adaptive immune response; down-regulation of adaptive immune response; downregulation of adaptive immune response
Parent terms: is a regulation of adaptive immune response; is a negative regulation of immune response
Regulates: negatively regulates adaptive immune response
Child terms with annotated genes: negative regulation of adaptive immune response based on somatic recombination of immune receptors built from immunoglobulin superfamily domains (28)
